Scd2
Mus musculus, miEAA, miRTarBase mature

microRNAs (7):
- mmu-miR-3470a
- mmu-miR-149-5p
- mmu-miR-541-5p
- mmu-miR-297a-5p
- mmu-miR-7b-5p
- mmu-miR-362-5p
- mmu-miR-24-3p
